# ZNF607 (zinc finger protein 607)

Organism: Homo sapiens
Source: ChEA3 tissue library, liver
Content: genes co-expressed with the factor in samples of this tissue

Co-expressed genes (300):
KDM5B, LRRC1, SLC25A36, ZNF614, IGF2BP1, IGF2BP2, MEX3C, MTA3, SKP2, COL4A5, ZNF827, ERMP1, IGSF3, SLC7A6OS, GLG1, CCDC93, UBE2Q2, ZSCAN12, COL4A6, TRIM6, ATXN7L3, PAPSS1, MAGED1, ZNF525, PLEKHA8,
ZDHHC7, BFAR, LLGL1, ZNF391, NSMAF, CNOT11, FKBP10, MAGED4B, RHOBTB2, PPP4R1, DDB1, CREB3L2, LHFPL2, SUCO, NT5DC2, VN1R81P, ZNF14, KDM1A, GALNT7, CUL7, SLC7A6, ZBTB40, PPP2R3A, ALDH18A1, TRIM71,
IWS1, CCNJ, GOLGA3, ZNF702P, FAM219B, POLR2B, FAR1, PHKA1, EDA2R, CTPS2, APBB1, ZNF286A, ESRP1, SLC39A10, ZNF711, CHST10, CBX1, HIF1AN, YEATS2, ZNF737, MPZL1, ZNF204P, MANBA, ZNF761, MMS19,
ZNF415, GJA1, DOCK3, BLMH, TYRO3, DHX32, NFYA, GTF3C1, ZMYM3, VSTM5, DVL2, SLC9A6, FGD1, CNKSR1, CMTM4, ZNF468, LRRC41, NFRKB, RPN2, VANGL2, TTC3, SF3B2, ZNF532, CDK16, AFP,
MAGED2, ZRANB3, ZNF416, KHNYN, DAGLA, LAMC1, DCTN5, EXOC7, ZIK1, B4GALT4, RCN2, HIC2, CTD-2331H12.5, SEC31A, SCRN1, CDS1, GTF3C2, NAP1L4P1, SRC, BCORL1, GGA2, WWC3, THOC5, EXOC6B, FLRT3,
SOS1, KDM5C, OVOL2, DBN1, ACLY, DESI2, ANKS6, DCAF7, GPC3, LAMA1, DSC2, PLEKHH1, SLC39A7, STX3, ZNF304, IST1, FAF2, BOD1, GPR107, PTK2, P3H2, CCDC6, TRPC1, GTF2IP4, CTSV,
HMGN1, NOMO1, HSP90AB1, PGBD1, ZNF211, RPRM, ZNF28, GBF1, CIB2, GRIP1, VPS35, MORF4L2, ZNF730, FAM168B, IHH, TRIM32, DDOST, ZSCAN20, ZNF160, EIF4G2, HNRNPA1P27, RALGAPB, OTUD3, GFPT1, MOSPD1,
UBFD1, MAP3K9, BRSK1, SPINT1, HNRNPA0, ZBTB9, ELP1, NPC1, ADAM17, JPT2, ZNF223, ZBED4, ARID3A, RCBTB1, ENTPD4, RAB3D, ZNF432, POLR3D, IGF2BP3, SPATS2, PLXNA3, PRDM4, ZNF813, VAT1, TRIP10,
TNFRSF10B, MFGE8, USP22, PRRC1, GNAS, CASK, SPART, ATP8B2, ZNF738, DLG5, TPD52L2, KIFBP, GOLM1, ACIN1, UBE2Z, FAM220CP, MEAK7, RP5-981L23.2, TFCP2L1, XPO5, STK39, HDAC2, RBBP7, USP46, TCP1,
LIG3, COPB2, CTBP2, MDFI, MAGEE1, NSUN7, S100A13, VCP, TPM3P9, SINHCAF, SPINDOC, NPEPPS, HOOK3, TP53BP1, ZNF222, CDC42BPG, EEF1G, ZKSCAN5, CHD8, RAB3GAP1, ZNF547, ZNF93, MARCKS, GCNT1, ZNF701,
MB21D2, APLP2, PYCR1, TOP6BL, KPNA3, FLRT2, ADD1, RBM15B, RAVER2, NRAS, ACTR8, TMED3, AC084219.2, NEU1, MORF4L1, ZFP28, BIN1, MOB3B, MEGF8, FRAS1, ERCC3, C22orf23, LAMB1, CAPRIN2, FUT8,
NT5C2, AP2B1, CCT6A, MAP3K15, NHS, TCP11L1, GLS, CAND1, SLC1A3, RGS9BP, RAB11FIP5, RABGAP1, STT3A, COG6, SOCS7, COPB1, ZNF71, GNB3, CACHD1, NR6A1, PTPDC1, G3BP2, ARMCX2, TMED9, ZSCAN25
